Organism: Gallus gallus
Source: Gene Ontology annotations
Aspect: molecular function
Evidence codes: IEA electronic annotation

Genes annotated directly (1):
- GRAMD2 (GRAM domain containing 2): enables, IEA

GO term: endoplasmic reticulum-plasma membrane adaptor activity
The binding activity of a molecule that brings together a plasma membrane with an endoplasmic reticulum membrane, via membrane lipid binding, to establish membrane contact sites and mediate exchange and communication.
Identifier: GO:0160214
Parent terms: is a membrane-membrane adaptor activity
